Organism: Homo sapiens
Source: Harmonizome dataset GO Biological Process Annotations
Set type: biological process
Association: gene-biological process associations from curated gene annotations
Measurement: association by literature curation

Genes (14):
- AKT1 (AKT serine/threonine kinase 1)
- CRIM1 (cysteine rich transmembrane BMP regulator 1)
- EIF2AK3 (eukaryotic translation initiation factor 2 alpha kinase 3)
- GHR (growth hormone receptor)
- GIGYF1 (GRB10 interacting GYF protein 1)
- GIGYF2 (GRB10 interacting GYF protein 2)
- GRB10 (growth factor receptor bound protein 10)
- IGF1 (insulin like growth factor 1)
- IGF1R (insulin like growth factor 1 receptor)
- IGF2R (insulin like growth factor 2 receptor)
- IRS1 (insulin receptor substrate 1)
- PIK3R1 (phosphoinositide-3-kinase regulatory subunit 1)
- PLCB1 (phospholipase C beta 1)
- TSC2 (TSC complex subunit 2)

Set: insulin-like growth factor receptor signaling pathway
The series of molecular signals generated as a consequence of the insulin-like growth factor receptor binding to one of its physiological ligands. (Gene Ontology, GO_0048009)
Link: http://amigo.geneontology.org/amigo/term/GO:0048009
